microRNA set: U2AF1
Species: Homo sapiens
Database: miEAA, miRTarBase mature

microRNAs (2):
- hsa-miR-3166
- hsa-miR-1287-3p
